infiltrates
Homo sapiens, Harmonizome dataset GeneRIF Biological Term Annotations

Set type: biological term
Association: gene-biological term associations from literature-supported statements describing functions of genes
Measurement: association by literature curation

Genes (39):
AICDA, ANO1, BRCA1, BRCA2, CALCA, CCL22, CCND1, CCR4, CD247, CD28, CXCL10, CXCL13, CXCL9, CXCR5, DPP4, FASLG, FOXP3, IL10, IL17A, IL22, ITGB1, ITGB3, JAG1, KCNA3, KLK3,
MIR223, NFKB1, NOTCH1, PDCD1, PDPN, PSMB9, REL, SELE, SELL, SERPINB9, TCF3, TNC, TNFRSF8, TP53
